# modification of morphology or physiology of other organism involved in symbiotic interaction

Organism: Homo sapiens
Source: Harmonizome dataset GO Biological Process Annotations
Set type: biological process
Association: gene-biological process associations from curated gene annotations
Measurement: association by literature curation

The process in which an organism effects a change in the structure or processes of a second organism, where the two organisms are in a symbiotic interaction. (Gene Ontology, GO_0051817)

Genes (67):
- EP300 (EP300 lysine acetyltransferase)
- CTSG (cathepsin G)
- HYAL2 (hyaluronidase 2)
- TAF11 (TATA-box binding protein associated factor 11)
- REST (RE1 silencing transcription factor)
- CCNK (cyclin K)
- TYMS (thymidylate synthetase)
- PABPN1 (poly(A) binding protein nuclear 1)
- INSR (insulin receptor)
- TGFB1 (transforming growth factor beta 1)
- SNW1 (SNW domain containing 1)
- INPP5K (inositol polyphosphate-5-phosphatase K)
- TBC1D20 (TBC1 domain family member 20)
- CD4 (CD4 molecule)
- ITGAV (integrin subunit alpha V)
- TLR2 (toll like receptor 2)
- DAG1 (dystroglycan 1)
- VAPB (VAMP associated protein B and C)
- ELANE (elastase, neutrophil expressed)
- BCL2L11 (BCL2 like 11)
- TUSC2 (tumor suppressor 2, mitochondrial calcium regulator)
- TNIP1 (TNFAIP3 interacting protein 1)
- HPN (hepsin)
- TFAP4 (transcription factor AP-4)
- JUN (Jun proto-oncogene, AP-1 transcription factor subunit)
- C9 (complement C9)
- TREM1 (triggering receptor expressed on myeloid cells 1)
- POU2F3 (POU class 2 homeobox 3)
- RXRA (retinoid X receptor alpha)
- SMAD3 (SMAD family member 3)
- APOE (apolipoprotein E)
- PPIB (peptidylprolyl isomerase B)
- BCL2L1 (BCL2 like 1)
- RRAGA (Ras related GTP binding A)
- NTRK3 (neurotrophic receptor tyrosine kinase 3)
- MBL2 (mannose binding lectin 2)
- TARDBP (TAR DNA binding protein)
- EIF2AK2 (eukaryotic translation initiation factor 2 alpha kinase 2)
- LTF (lactotransferrin)
- NCF1 (neutrophil cytosolic factor 1)
- SLC25A6 (solute carrier family 25 member 6)
- YTHDC2 (YTH N6-methyladenosine RNA binding protein C2)
- SP1 (Sp1 transcription factor)
- PC (pyruvate carboxylase)
- APCS (amyloid P component, serum)
- CCL5 (C-C motif chemokine ligand 5)
- SMARCB1 (SWI/SNF related BAF chromatin remodeling complex subunit B1)
- AQP1 (aquaporin 1 (Colton blood group))
- PTX3 (pentraxin 3)
- ATG7 (autophagy related 7)
- HDAC1 (histone deacetylase 1)
- BAD (BCL2 associated agonist of cell death)
- SERPINB9 (serpin family B member 9)
- HIPK2 (homeodomain interacting protein kinase 2)
- HMGA2 (high mobility group AT-hook 2)
- CD209 (CD209 molecule)
- LEF1 (lymphoid enhancer binding factor 1)
- CCL3 (C-C motif chemokine ligand 3)
- CPSF4 (cleavage and polyadenylation specific factor 4)
- CAMP (cathelicidin antimicrobial peptide)
- CHD1 (chromodomain helicase DNA binding protein 1)
- VAPA (VAMP associated protein A)
- ZNF639 (zinc finger protein 639)
- ALB (albumin)
- SMARCA4 (SWI/SNF related BAF chromatin remodeling complex subunit ATPase 4)
- CLEC4M (C-type lectin domain family 4 member M)
- PRKN (parkin RBR E3 ubiquitin protein ligase)

Link: http://amigo.geneontology.org/amigo/term/GO:0051817
